XPO4
Homo sapiens, miEAA, miRTarBase mature

microRNAs (25):
hsa-miR-100-3p, hsa-miR-130b-5p, hsa-miR-146b-5p, hsa-miR-16-1-3p, hsa-miR-16-5p, hsa-miR-18a-3p, hsa-miR-302b-5p, hsa-miR-302d-5p, hsa-miR-3165, hsa-miR-3190-3p, hsa-miR-365a-3p, hsa-miR-365b-3p, hsa-miR-4477a, hsa-miR-4753-3p, hsa-miR-548l, hsa-miR-548n, hsa-miR-6079, hsa-miR-671-5p, hsa-miR-6809-3p, hsa-miR-6828-5p, hsa-miR-6880-5p, hsa-miR-8071, hsa-miR-873-5p, hsa-miR-877-3p, hsa-miR-98-5p
